microRNA: mmu-miR-7049-3p
Species: Mus musculus
Database: DIANA-TarBase v9

Targets supported by HITS-CLIP (1):
Ywhae
